mRNA modification (GO:0016556)
Mus musculus, miEAA, GO Annotations indirect mature

microRNAs (34):
mmu-miR-150-5p, mmu-miR-5135, mmu-miR-302b-3p, mmu-miR-3110-5p, mmu-miR-129-2-3p, mmu-miR-302d-3p, mmu-miR-291a-3p, mmu-miR-324-3p, mmu-miR-105, mmu-miR-3089-5p, mmu-miR-3085-3p, mmu-miR-3083-5p, mmu-miR-5125, mmu-let-7b-5p, mmu-miR-30e-5p, mmu-miR-3473b, mmu-miR-5127, mmu-miR-3082-5p, mmu-miR-295-3p, mmu-miR-363-5p, mmu-miR-1195, mmu-miR-294-3p, mmu-miR-139-5p, mmu-miR-876-5p, mmu-miR-301b-3p,
mmu-miR-1199-5p, mmu-miR-129-1-3p, mmu-miR-3064-5p, mmu-miR-1981-5p, mmu-miR-302a-3p, mmu-miR-1896, mmu-miR-181a-5p, mmu-miR-1971, mmu-miR-665-3p
